GET complex
Canis lupus familiaris, Gene Ontology annotations

An endoplasmic reticulum protein-containing complex that is conserved in eukaryotics and that mediates the insertion of tail-anchored proteins into the ER membrane. In yeast, includes Get1p, Get2p and Get3p proteins.

Identifier: GO:0043529
Parent terms: is a endoplasmic reticulum protein-containing complex
Aspect: cellular component
Evidence codes: IBA biological aspect of ancestor; IEA electronic annotation

Genes annotated directly (3):
- CAMLG (calcium modulating ligand): part of, IBA; IEA
- GET1 (guided entry of tail-anchored proteins factor 1): part of, IBA; IEA
- GET3 (guided entry of tail-anchored proteins factor 3, ATPase): part of, IBA; IEA
